# 15896717-Table3

Organism: Homo sapiens
Source: Harmonizome dataset GeneSigDB Published Gene Signatures
Set type: PubMedID
Association: gene-PubMedID associations by PubMedID of publication reporting gene signature
Measurement: association by data aggregation

Genes (9):
- AKT2 (AKT serine/threonine kinase 2)
- BCL2 (BCL2 apoptosis regulator)
- BCL2L1 (BCL2 like 1)
- BIRC3 (baculoviral IAP repeat containing 3)
- BNIP3 (BCL2 interacting protein 3)
- BNIP3L (BCL2 interacting protein 3 like)
- CASP8 (caspase 8)
- CFLAR (CASP8 and FADD like apoptosis regulator)
- DAD1 (defender against cell death 1)

Study: PMID:15896717
Link: http://genesigdb.org/genesigdb/signaturedetail.jsp?signatureId=15896717-Table3
